# polyadenylation-dependent mRNA catabolic process (GO:0071047)

Organism: Saccharomyces cerevisiae
Source: YeastEnrichr library GO Biological Process 2018
Set type: genes annotated to a Gene Ontology biological process

Genes (15):
- RRP43 (exosome non-catalytic core subunit RRP43)
- MTR4 (ATP-dependent RNA helicase MTR4)
- RRP40 (exosome non-catalytic core subunit RRP40)
- RRP46 (exosome non-catalytic core subunit RRP46)
- RRP6 (exosome nuclease subunit RRP6)
- TRF5 (non-canonical poly(A) polymerase TRF5)
- RRP42 (exosome non-catalytic core subunit RRP42)
- PAP2 (non-canonical poly(A) polymerase PAP2)
- DIS3 (exosome catalytic subunit DIS3)
- MTR3 (exosome non-catalytic core subunit MTR3)
- SKI6 (exosome non-catalytic core subunit SKI6)
- RRP4 (exosome non-catalytic core subunit RRP4)
- RRP45 (exosome non-catalytic core subunit RRP45)
- CSL4 (exosome non-catalytic core subunit CSL4)
- DBP2 (DEAD-box ATP-dependent RNA helicase DBP2)
